Organism: Mus musculus
Source: MSigDB 2026.2.Mm, Mammalian Phenotype Ontology

Members (10):
- Acsm3 (acyl-CoA synthetase medium-chain family member 3)
- Arv1 (ARV1 homolog, fatty acid homeostasis modulator)
- C3 (complement component 3)
- Coq8a (coenzyme Q8A)
- Coq9 (coenzyme Q9)
- Fstl3 (follistatin-like 3)
- Gckr (glucokinase regulatory protein)
- Nr1i2 (nuclear receptor subfamily 1, group I, member 2)
- Pank1 (pantothenate kinase 1)
- Pde3b (phosphodiesterase 3B, cGMP-inhibited)

Set: MP_ABNORMAL_LIVER_ENZYME_COENZYME_LEVEL
any anomaly in the level of any enzyme or their cofactors, that act as catalysts to induce chemical changes in other substances, in the liver
Exact source: MP:0014769
